mme
Homo sapiens, Harmonizome dataset GeneRIF Biological Term Annotations

membrane metallo-endopeptidase. This gene encodes a common acute lymphocytic leukemia antigen that is an important cell surface marker in the diagnosis of human acute lymphocytic leukemia (ALL). This protein is present on leukemic cells of pre-B phenotype, which represent 85% of cases of ALL. This protein is not restricted to leukemic cells, however, and is found on a variety of normal tissues. It is a glycoprotein that is particularly abundant in kidney, where it is present on the brush border of proximal tubules and on glomerular epithelium. The protein is a neutral endopeptidase that cleaves peptides at the amino side of hydrophobic residues and inactivates several peptide hormones including glucagon, enkephalins, substance P, neurotensin, oxytocin, and bradykinin. This gene, which encodes a 100-kD type II transmembrane glycoprotein, exists in a single copy of greater than 45 kb. The 5' untranslated region of this gene is alternatively spliced, resulting in four separate mRNA transcripts. The coding region is not affected by alternative splicing. [provided by RefSeq, Jul 2008] (NCBI Entrez Gene Database, 4311)

Set type: biological term
Association: gene-biological term associations from literature-supported statements describing functions of genes
Measurement: association by literature curation

Genes (6):
- ACHE (acetylcholinesterase (Yt blood group))
- BCHE (butyrylcholinesterase)
- EGFR (epidermal growth factor receptor)
- EPHB4 (EPH receptor B4)
- MET (MET proto-oncogene, receptor tyrosine kinase)
- MME (membrane metalloendopeptidase)
